# Retinoid Binding (GO:0005501)

Organism: Homo sapiens
Source: Enrichr library GO Molecular Function 2026
Set type: genes annotated to a Gene Ontology molecular function
Resource: http://www.geneontology.org/

Genes (35):
- PTGDS (prostaglandin D2 synthase)
- UGT2B15 (UDP glucuronosyltransferase family 2 member B15)
- CRABP1 (cellular retinoic acid binding protein 1)
- UGT1A8 (UDP glucuronosyltransferase family 1 member A8)
- UGT1A9 (UDP glucuronosyltransferase family 1 member A9)
- UGT2B17 (UDP glucuronosyltransferase family 2 member B17)
- RGR (retinal G protein coupled receptor)
- CYP26B1 (cytochrome P450 family 26 subfamily B member 1)
- RBP1 (retinol binding protein 1)
- RBP2 (retinol binding protein 2)
- UGT1A1 (UDP glucuronosyltransferase family 1 member A1)
- NR2F2 (nuclear receptor subfamily 2 group F member 2)
- ABCA4 (ATP binding cassette subfamily A member 4)
- RBP3 (retinol binding protein 3)
- UGT2B4 (UDP glucuronosyltransferase family 2 member B4)
- UGT1A10 (UDP glucuronosyltransferase family 1 member A10)
- CYP26A1 (cytochrome P450 family 26 subfamily A member 1)
- UGT1A4 (UDP glucuronosyltransferase family 1 member A4)
- ADH7 (alcohol dehydrogenase 7 (class IV), mu or sigma polypeptide)
- LCN12 (lipocalin 12)
- ALDH1A2 (aldehyde dehydrogenase 1 family member A2)
- RBP4 (retinol binding protein 4)
- RBP5 (retinol binding protein 5)
- UGT1A6 (UDP glucuronosyltransferase family 1 member A6)
- SERPINA5 (serpin family A member 5)
- UGT1A3 (UDP glucuronosyltransferase family 1 member A3)
- RARA (retinoic acid receptor alpha)
- CYP27C1 (cytochrome P450 family 27 subfamily C member 1)
- ADH4 (alcohol dehydrogenase 4 (class II), pi polypeptide)
- CYP2W1 (cytochrome P450 family 2 subfamily W member 1)
- UGT2B7 (UDP glucuronosyltransferase family 2 member B7)
- CYP26C1 (cytochrome P450 family 26 subfamily C member 1)
- RXRA (retinoid X receptor alpha)
- CRABP2 (cellular retinoic acid binding protein 2)
- UGT1A7 (UDP glucuronosyltransferase family 1 member A7)
